Organism: Canis lupus familiaris
Source: Gene Ontology annotations
Aspect: molecular function
Evidence codes: IBA biological aspect of ancestor; IEA electronic annotation

Genes annotated directly: enables, IEA; IBA (4):
A0A8I3MY88, LOC119878376, A0A8I3RTN9, TAAR5

GO term: trace-amine receptor activity
Combining with a trace amine to initiate a change in cell activity. Trace amines are biogenic amines that are synthesized from aromatic amino acids and are substrates for monoamine oxidase, and are therefore detectable only at trace levels in mammals.
Identifier: GO:0001594
Parent terms: is a G protein-coupled amine receptor activity
Child terms with annotated genes: trimethylamine receptor activity (1)
